acute lymphocytic leukemia; precursor cell lymphoblastic leukemia-lymphoma
Homo sapiens, Harmonizome dataset GAD Gene-Disease Associations

disease cluster belonging to disease group cancer (Genetic Association Database)

Set type: disease
Association: gene-disease associations curated from genetic association studies
Measurement: genetic association by data aggregation from genome-wide association and other genetic association studies

Genes (10):
CYP1A1, CYP2D6, CYP2E1, GSTM1, GSTP1, GSTT1, MTHFR, NQO1, TNF, XRCC1
